Organism: Caenorhabditis elegans
Source: Alliance of Genome Resources curated wild-type expression

Genes expressed here (2):
- lon-3 (Cuticle collagen lon-3): (Nematoda Life Stage, in situ reporter) PMID:12019225
- lin-42 (PAS domain-containing protein;Period protein homolog lin-42): (Nematoda Life Stage, in situ reporter) PMID:10550049

Structure: H1L.aa
Postembryonic seam hypodermal cells, make alae; of pedigree H1L.aa.
Identifier: WBbt:0004775
Parent terms: is a se seam cell
